Organism: Rattus norvegicus
Source: Gene Ontology annotations
Aspect: biological process
Evidence codes: IBA biological aspect of ancestor; IEA electronic annotation; ISO sequence orthology; ISS sequence or structural similarity

Genes annotated directly (4):
- Wrap53 (WD repeat containing, antisense to TP53): involved in, ISS; IBA; IEA; ISO
- Zpr1 (ZPR1 zinc finger): involved in, ISO
- Uspl1 (ubiquitin specific peptidase like 1): involved in, IEA; ISO
- Vrk1 (VRK serine/threonine kinase 1): involved in, IEA; ISO

GO term: Cajal body organization
A process that is carried out at the cellular level which results in the assembly, arrangement of constituent parts, or disassembly of Cajal bodies, nuclear bodies that appear ultrastructurally as a tangle of coiled, electron-dense threads roughly 0.5 micrometers in diameter and are enriched in ribonucleoproteins, and certain general RNA polymerase II transcription factors.
Identifier: GO:0030576
Synonyms: Cajal body organisation
Parent terms: is a nuclear body organization
